Organism: Mus musculus
Source: CellMarker 2.0
Tissue: Brain
Condition: normal

Marker genes (6):
- CD172: experiment (PMID 30679343)
- Cd209a (CD209a antigen): experiment (PMID 31061494)
- H2 (histocompatibility-2, MHC): experiment (PMID 30679343)
- Irf4 (interferon regulatory factor 4): experiment (PMID 30679343)
- Itgam (integrin alpha M): experiment (PMID 30679343)
- Itgax (integrin alpha X): experiment (PMID 30679343)

Cell type: Conventional dendritic cell 2(cDC2), Brain
Papers: Single-cell profiling identifies myeloid cell subsets with distinct fates during neuroinflammation. Science (New York, N.Y.) 2019 (PMID 30679343) | A single-cell atlas of mouse brain macrophages reveals unique transcriptional identities shaped by ontogeny and tissue environment. Nature neuroscience 2019 (PMID 31061494)
